# PMC7608331-41401 2020 367 MOESM2 ESM.xlsx-Down-regulated protein-Unnamed 1

Organism: Homo sapiens
Source: Enrichr library Rummagene signatures
Set type: gene sets mined from supplementary tables of open-access papers
Resource: https://rummagene.com/

Labelled down (34):
SCD SERF2 SLC6A6 CA12 CYP1B1 TGFBI UBE2C PLK1 FTL AMFR ETF1 ATP6AP1 SQSTM1 CLU B2M UBE2S GNL3L BCAM MLPH NRCAM GSPT1 UBL5 AXL GOLM1 CDK4
CD99L2 LAMA5 MORF4L1 CYP24A1 MUC5AC IGFBP4 CNTN1 BNIP3L LGALS3BP

Study: PMC7608331
